Organism: Homo sapiens
Source: miEAA, KEGG mature

microRNAs (1444):
hsa-miR-4783-5p, hsa-miR-644a, hsa-miR-5001-3p, hsa-miR-1260a, hsa-miR-4515, hsa-miR-6856-5p, hsa-miR-875-5p, hsa-miR-17-5p, hsa-miR-552-3p, hsa-miR-608, hsa-miR-30a-5p, hsa-miR-8077, hsa-miR-4749-5p, hsa-miR-8054, hsa-miR-2116-5p, hsa-miR-4679, hsa-miR-624-3p, hsa-miR-1264, hsa-miR-3180-5p, hsa-miR-181d-5p, hsa-miR-4768-3p, hsa-miR-193b-3p, hsa-miR-4697-3p, hsa-miR-570-3p, hsa-miR-204-3p,
hsa-miR-8085, hsa-miR-217-5p, hsa-miR-6851-5p, hsa-miR-6783-3p, hsa-miR-26a-2-3p, hsa-miR-186-3p, hsa-miR-4464, hsa-miR-603, hsa-miR-6809-3p, hsa-miR-136-5p, hsa-miR-4733-3p, hsa-miR-7706, hsa-miR-3667-3p, hsa-miR-106a-5p, hsa-miR-6734-3p, hsa-miR-195-3p, hsa-miR-520g-3p, hsa-miR-142-3p, hsa-miR-650, hsa-miR-4290, hsa-miR-301b-5p, hsa-miR-134-5p, hsa-miR-5571-5p, hsa-miR-4796-3p, hsa-miR-4787-5p,
hsa-miR-20b-5p, hsa-miR-331-3p, hsa-miR-1288-5p, hsa-miR-652-3p, hsa-miR-4638-5p, hsa-miR-363-3p, hsa-miR-4295, hsa-miR-196a-5p, hsa-miR-548ai, hsa-miR-6861-3p, hsa-miR-152-3p, hsa-miR-4644, hsa-miR-212-5p, hsa-miR-421, hsa-miR-651-5p, hsa-miR-6499-3p, hsa-miR-302a-5p, hsa-miR-1250-3p, hsa-miR-3194-3p, hsa-miR-28-5p, hsa-miR-483-3p, hsa-miR-1202, hsa-miR-4514, hsa-miR-1303, hsa-miR-3162-3p,
hsa-miR-485-3p, hsa-miR-1470, hsa-miR-15a-3p, hsa-miR-619-5p, hsa-miR-6772-5p, hsa-miR-6891-3p, hsa-miR-586, hsa-miR-4766-5p, hsa-miR-4286, hsa-miR-7151-3p, hsa-miR-490-3p, hsa-miR-224-3p, hsa-miR-5583-3p, hsa-miR-218-1-3p, hsa-miR-27b-3p, hsa-miR-4789-5p, hsa-miR-661, hsa-miR-3200-5p, hsa-miR-543, hsa-miR-3150a-3p, hsa-miR-548h-3p, hsa-miR-373-5p, hsa-miR-144-3p, hsa-miR-6747-3p, hsa-miR-3191-5p,
hsa-miR-1275, hsa-miR-6509-5p, hsa-miR-4310, hsa-miR-3157-3p, hsa-miR-4273, hsa-miR-99b-3p, hsa-miR-346, hsa-miR-6815-5p, hsa-miR-6728-3p, hsa-miR-181b-5p, hsa-miR-190b-5p, hsa-miR-485-5p, hsa-miR-6870-3p, hsa-miR-8062, hsa-miR-5586-3p, hsa-miR-103a-2-5p, hsa-miR-4710, hsa-miR-4424, hsa-miR-2681-5p, hsa-miR-3912-3p, hsa-let-7e-5p, hsa-miR-22-3p, hsa-miR-5089-5p, hsa-miR-6852-3p, hsa-miR-6758-3p,
hsa-miR-146a-5p, hsa-miR-4301, hsa-miR-200a-3p, hsa-miR-1279, hsa-miR-6748-5p, hsa-miR-651-3p, hsa-miR-1343-3p, hsa-miR-423-3p, hsa-miR-4270, hsa-miR-4735-5p, hsa-miR-519e-5p, hsa-miR-202-3p, hsa-miR-497-3p, hsa-miR-106b-5p, hsa-miR-8064, hsa-miR-1295b-3p, hsa-miR-5582-3p, hsa-miR-3613-3p, hsa-miR-7850-5p, hsa-miR-627-3p, hsa-miR-6800-5p, hsa-miR-3938, hsa-miR-4304, hsa-miR-519c-3p, hsa-miR-1296-5p,
hsa-miR-15b-5p, hsa-miR-3919, hsa-miR-599, hsa-miR-3190-3p, hsa-miR-1227-5p, hsa-miR-4324, hsa-miR-542-5p, hsa-miR-3611, hsa-miR-4659a-3p, hsa-miR-548s, hsa-miR-6729-3p, hsa-miR-6864-3p, hsa-miR-1298-5p, hsa-miR-4508, hsa-miR-570-5p, hsa-miR-302b-5p, hsa-miR-6803-5p, hsa-miR-329-5p, hsa-miR-5187-3p, hsa-miR-4753-5p, hsa-miR-181b-2-3p, hsa-miR-193a-3p, hsa-miR-429, hsa-miR-3139, hsa-miR-4778-3p,
hsa-miR-22-5p, hsa-miR-548n, hsa-miR-499b-3p, hsa-miR-6882-5p, hsa-miR-4458, hsa-miR-4724-3p, hsa-let-7b-3p, hsa-miR-3156-5p, hsa-miR-4519, hsa-miR-5591-5p, hsa-miR-6778-5p, hsa-miR-455-5p, hsa-miR-129-5p, hsa-miR-3973, hsa-miR-6132, hsa-miR-8083, hsa-miR-1305, hsa-miR-4700-5p, hsa-miR-6880-5p, hsa-let-7c-3p, hsa-miR-302d-5p, hsa-miR-210-3p, hsa-miR-3529-3p, hsa-miR-1256, hsa-miR-21-5p,
hsa-miR-3122, hsa-miR-128-3p, hsa-miR-6851-3p, hsa-miR-522-3p, hsa-miR-223-3p, hsa-miR-6780b-5p, hsa-miR-657, hsa-miR-34b-5p, hsa-miR-214-3p, hsa-miR-4478, hsa-miR-96-5p, hsa-miR-376a-3p, hsa-miR-4451, hsa-miR-375-3p, hsa-miR-888-3p, hsa-miR-605-5p, hsa-let-7a-5p, hsa-miR-924, hsa-miR-3201, hsa-miR-410-3p, hsa-miR-7110-5p, hsa-let-7g-3p, hsa-miR-6506-5p, hsa-miR-4279, hsa-miR-1266-3p,
hsa-miR-6846-3p, hsa-miR-373-3p, hsa-miR-148a-3p, hsa-miR-5702, hsa-miR-935, hsa-miR-4433a-3p, hsa-miR-6859-3p, hsa-miR-1324, hsa-miR-9-5p, hsa-miR-509-5p, hsa-miR-548ae-3p, hsa-miR-548ac, hsa-miR-6511a-3p, hsa-miR-6769b-5p, hsa-miR-200b-3p, hsa-miR-135a-3p, hsa-miR-7106-3p, hsa-miR-30c-2-3p, hsa-miR-3158-3p, hsa-miR-487a-3p, hsa-miR-326, hsa-miR-7162-3p, hsa-miR-21-3p, hsa-miR-455-3p, hsa-miR-3978,
hsa-miR-2861, hsa-miR-3689d, hsa-miR-130b-3p, hsa-miR-6808-3p, hsa-miR-1912-3p, hsa-miR-3187-5p, hsa-miR-4684-5p, hsa-miR-216b-3p, hsa-miR-15a-5p, hsa-miR-4651, hsa-miR-1180-3p, hsa-miR-431-5p, hsa-miR-2115-3p, hsa-miR-3677-5p, hsa-miR-450b-3p, hsa-miR-3680-3p, hsa-miR-374a-3p, hsa-miR-6086, hsa-miR-483-5p, hsa-miR-6774-5p, hsa-miR-4667-5p, hsa-miR-4691-5p, hsa-miR-4745-5p, hsa-miR-216a-5p, hsa-miR-5193,
hsa-miR-25-3p, hsa-miR-548am-5p, hsa-miR-493-5p, hsa-miR-4723-5p, hsa-miR-140-5p, hsa-miR-4791, hsa-miR-20a-5p, hsa-miR-4722-5p, hsa-miR-628-3p, hsa-miR-582-5p, hsa-miR-548ak, hsa-miR-3672, hsa-miR-4701-3p, hsa-miR-4433a-5p, hsa-miR-133a-5p, hsa-miR-4505, hsa-miR-6818-5p, hsa-miR-4736, hsa-miR-8065, hsa-miR-148b-3p, hsa-miR-520c-5p, hsa-miR-296-5p, hsa-miR-383-5p, hsa-miR-6501-3p, hsa-miR-1914-5p,
hsa-miR-23b-3p, hsa-miR-597-3p, hsa-miR-6802-5p, hsa-miR-9-3p, hsa-miR-4723-3p, hsa-miR-224-5p, hsa-miR-25-5p, hsa-miR-589-3p, hsa-miR-509-3-5p, hsa-miR-4446-3p, hsa-miR-30c-1-3p, hsa-miR-4797-3p, hsa-miR-5093, hsa-miR-548i, hsa-miR-1-5p, hsa-miR-3714, hsa-miR-6715a-3p, hsa-miR-675-3p, hsa-miR-33a-3p, hsa-miR-4750-3p, hsa-miR-4753-3p, hsa-miR-512-3p, hsa-miR-219b-3p, hsa-miR-4779, hsa-miR-142-5p,
hsa-miR-4800-5p, hsa-miR-1238-3p, hsa-miR-7-5p, hsa-miR-4790-3p, hsa-miR-4776-3p, hsa-miR-4677-5p, hsa-miR-1184, hsa-miR-4430, hsa-miR-301a-3p, hsa-miR-3622b-3p, hsa-miR-5584-5p, hsa-let-7a-2-3p, hsa-miR-4271, hsa-miR-4534, hsa-miR-376a-5p, hsa-miR-4726-3p, hsa-miR-1914-3p, hsa-miR-5195-3p, hsa-miR-3614-5p, hsa-miR-192-5p, hsa-miR-4775, hsa-miR-877-3p, hsa-miR-595, hsa-miR-133a-3p, hsa-miR-183-3p,
hsa-miR-486-3p, hsa-miR-449a, hsa-miR-548ap-5p, hsa-miR-548l, hsa-miR-548az-5p, hsa-miR-151a-3p, hsa-miR-548at-3p, hsa-miR-132-3p, hsa-miR-3941, hsa-miR-6829-5p, hsa-miR-3688-3p, hsa-miR-24-3p, hsa-miR-494-3p, hsa-miR-6510-3p, hsa-miR-211-3p, hsa-miR-4653-5p, hsa-miR-4520-2-3p, hsa-miR-6884-5p, hsa-miR-6504-3p, hsa-miR-450a-1-3p, hsa-miR-411-5p, hsa-miR-3927-3p, hsa-miR-4755-5p, hsa-miR-6822-3p, hsa-miR-498-5p,
hsa-miR-197-3p, hsa-miR-7156-5p, hsa-miR-4680-3p, hsa-miR-339-5p, hsa-miR-8485, hsa-miR-153-5p, hsa-miR-146b-5p, hsa-miR-7108-5p, hsa-miR-6852-5p, hsa-miR-6795-3p, hsa-miR-645, hsa-miR-6872-3p, hsa-miR-181c-5p, hsa-miR-616-5p, hsa-miR-192-3p, hsa-miR-3679-5p, hsa-miR-520b-3p, hsa-miR-1228-3p, hsa-miR-888-5p, hsa-miR-4510, hsa-miR-6778-3p, hsa-miR-1178-5p, hsa-miR-136-3p, hsa-miR-7977, hsa-miR-4487,
hsa-miR-6516-5p, hsa-miR-3617-3p, hsa-miR-6824-3p, hsa-miR-1249-5p, hsa-miR-6740-5p, hsa-miR-3160-3p, hsa-miR-4481, hsa-miR-183-5p, hsa-miR-523-5p, hsa-miR-4667-3p, hsa-miR-26a-1-3p, hsa-miR-423-5p, hsa-miR-362-3p, hsa-miR-4699-3p, hsa-miR-6751-5p, hsa-miR-5188, hsa-miR-519a-3p, hsa-miR-6741-3p, hsa-miR-621, hsa-miR-520h, hsa-miR-6862-5p, hsa-miR-1207-3p, hsa-miR-7158-5p, hsa-miR-3158-5p, hsa-miR-6888-3p,
hsa-miR-8052, hsa-miR-3121-3p, hsa-miR-6134, hsa-miR-4265, hsa-miR-6511a-5p, hsa-miR-548ah-3p, hsa-miR-4761-3p, hsa-miR-5589-3p, hsa-miR-33b-5p, hsa-miR-548aq-3p, hsa-miR-6876-3p, hsa-miR-4643, hsa-miR-3144-3p, hsa-miR-6733-5p, hsa-miR-548av-5p, hsa-miR-6760-5p, hsa-miR-4316, hsa-miR-504-5p, hsa-miR-507, hsa-miR-4263, hsa-miR-3155a, hsa-miR-607, hsa-miR-3162-5p, hsa-miR-3614-3p, hsa-miR-4524a-5p,
hsa-let-7f-5p, hsa-miR-6806-5p, hsa-miR-3185, hsa-miR-6734-5p, hsa-miR-3974, hsa-miR-512-5p, hsa-miR-520d-5p, hsa-miR-4531, hsa-miR-6849-3p, hsa-miR-623, hsa-miR-4757-5p, hsa-miR-4457, hsa-miR-5693, hsa-miR-568, hsa-miR-920, hsa-miR-655-3p, hsa-miR-338-5p, hsa-miR-376a-2-5p, hsa-miR-6842-5p, hsa-miR-7851-3p, hsa-miR-3615, hsa-miR-3194-5p, hsa-miR-203a-3p, hsa-miR-10b-5p, hsa-miR-194-5p,
hsa-miR-3178, hsa-miR-769-3p, hsa-miR-6797-5p, hsa-miR-6796-3p, hsa-miR-601, hsa-miR-6762-3p, hsa-miR-1285-3p, hsa-miR-374a-5p, hsa-miR-500a-3p, hsa-miR-4695-3p, hsa-miR-6890-3p, hsa-miR-147a, hsa-miR-185-5p, hsa-miR-6752-5p, hsa-miR-4708-5p, hsa-miR-3176, hsa-miR-6756-5p, hsa-miR-6808-5p, hsa-miR-4485-5p, hsa-miR-6799-5p, hsa-miR-802, hsa-miR-3972, hsa-miR-4685-3p, hsa-miR-3612, hsa-miR-6839-3p,
hsa-miR-5088-3p, hsa-miR-3190-5p, hsa-miR-4699-5p, hsa-miR-4759, hsa-miR-7156-3p, hsa-miR-34c-5p, hsa-miR-6789-3p, hsa-miR-5588-5p, hsa-miR-6745, hsa-miR-433-3p, hsa-miR-27a-3p, hsa-miR-3688-5p, hsa-miR-4662a-5p, hsa-miR-6832-5p, hsa-miR-5698, hsa-miR-548am-3p, hsa-miR-562, hsa-miR-6867-3p, hsa-miR-7847-3p, hsa-miR-1281, hsa-miR-5000-5p, hsa-miR-7112-5p, hsa-miR-4763-3p, hsa-miR-4472, hsa-miR-1293,
hsa-miR-450b-5p, hsa-miR-10a-5p, hsa-miR-1226-5p, hsa-miR-548ah-5p, hsa-miR-320a-3p, hsa-miR-361-5p, hsa-miR-7-1-3p, hsa-miR-4793-3p, hsa-miR-3115, hsa-miR-1301-3p, hsa-miR-6739-5p, hsa-miR-6867-5p, hsa-miR-152-5p, hsa-miR-550a-3p, hsa-miR-548aj-3p, hsa-miR-6887-5p, hsa-miR-6728-5p, hsa-miR-505-3p, hsa-miR-6507-5p, hsa-miR-4640-5p, hsa-miR-4315, hsa-miR-221-3p, hsa-miR-216b-5p, hsa-miR-9500, hsa-miR-101-5p,
hsa-miR-548c-5p, hsa-miR-155-5p, hsa-miR-34a-5p, hsa-miR-320c, hsa-miR-559, hsa-miR-7110-3p, hsa-miR-5692c, hsa-miR-211-5p, hsa-miR-3157-5p, hsa-miR-548z, hsa-miR-125a-5p, hsa-miR-1193, hsa-miR-4691-3p, hsa-miR-3124-3p, hsa-miR-654-5p, hsa-miR-144-5p, hsa-miR-30e-5p, hsa-miR-137-3p, hsa-miR-1827, hsa-miR-518e-3p, hsa-miR-545-3p, hsa-miR-3117-3p, hsa-miR-4433b-3p, hsa-miR-451a, hsa-let-7i-3p,
hsa-miR-338-3p, hsa-miR-6715b-3p, hsa-miR-6858-3p, hsa-miR-6731-5p, hsa-miR-1296-3p, hsa-miR-4535, hsa-miR-7973, hsa-miR-6768-5p, hsa-miR-518d-5p, hsa-miR-1255a, hsa-miR-5681b, hsa-miR-340-3p, hsa-miR-4261, hsa-miR-3154, hsa-miR-526b-3p, hsa-miR-513a-5p, hsa-miR-4721, hsa-miR-190a-5p, hsa-miR-548aq-5p, hsa-miR-6780a-5p, hsa-miR-1304-3p, hsa-miR-519b-5p, hsa-miR-877-5p, hsa-miR-548t-5p, hsa-miR-561-3p,
hsa-miR-769-5p, hsa-miR-616-3p, hsa-miR-302b-3p, hsa-miR-5688, hsa-miR-548e-5p, hsa-miR-374b-5p, hsa-miR-6884-3p, hsa-miR-513b-5p, hsa-miR-6795-5p, hsa-miR-6785-5p, hsa-miR-6738-3p, hsa-miR-6869-5p, hsa-miR-300, hsa-miR-6771-3p, hsa-miR-548f-5p, hsa-miR-7849-3p, hsa-miR-199a-5p, hsa-miR-3175, hsa-miR-762, hsa-miR-6507-3p, hsa-miR-1253, hsa-miR-5582-5p, hsa-miR-5585-3p, hsa-miR-4731-3p, hsa-miR-31-5p,
hsa-miR-125b-1-3p, hsa-miR-124-3p, hsa-miR-372-3p, hsa-miR-2682-5p, hsa-miR-548au-3p, hsa-miR-367-3p, hsa-miR-4670-3p, hsa-miR-145-5p, hsa-miR-539-3p, hsa-miR-3675-3p, hsa-miR-3689a-3p, hsa-miR-7151-5p, hsa-miR-3065-5p, hsa-miR-6875-3p, hsa-miR-764, hsa-miR-660-3p, hsa-miR-7108-3p, hsa-miR-6883-3p, hsa-miR-8076, hsa-miR-23b-5p, hsa-miR-6777-5p, hsa-miR-1825, hsa-miR-150-5p, hsa-miR-384, hsa-miR-5587-5p,
hsa-miR-708-5p, hsa-miR-342-3p, hsa-miR-7106-5p, hsa-miR-202-5p, hsa-miR-4686, hsa-miR-4717-5p, hsa-miR-4700-3p, hsa-miR-629-3p, hsa-miR-3163, hsa-miR-4528, hsa-miR-6838-5p, hsa-miR-1321, hsa-miR-4539, hsa-miR-4758-5p, hsa-miR-7161-5p, hsa-miR-4795-5p, hsa-miR-100-5p, hsa-miR-502-5p, hsa-miR-6736-3p, hsa-miR-145-3p, hsa-miR-6133, hsa-miR-4503, hsa-miR-3916, hsa-miR-1205, hsa-miR-489-3p,
hsa-miR-518c-5p, hsa-miR-4524b-5p, hsa-miR-892b, hsa-miR-6877-5p, hsa-miR-7161-3p, hsa-miR-199a-3p, hsa-miR-3609, hsa-miR-6749-3p, hsa-miR-548as-5p, hsa-miR-3934-5p, hsa-miR-6739-3p, hsa-miR-105-5p, hsa-miR-4306, hsa-miR-302c-5p, hsa-miR-5189-5p, hsa-miR-1295b-5p, hsa-miR-6825-5p, hsa-miR-6868-3p, hsa-miR-26b-5p, hsa-miR-609, hsa-miR-891b, hsa-miR-576-5p, hsa-miR-4770, hsa-miR-519b-3p, hsa-miR-4420,
hsa-miR-4520-3p, hsa-miR-6513-3p, hsa-miR-937-5p, hsa-miR-3150b-3p, hsa-miR-622, hsa-miR-4441, hsa-miR-6779-5p, hsa-miR-3924, hsa-miR-3134, hsa-miR-454-3p, hsa-miR-4259, hsa-miR-6829-3p, hsa-miR-27a-5p, hsa-miR-99b-5p, hsa-miR-1185-2-3p, hsa-miR-8068, hsa-miR-5690, hsa-miR-4741, hsa-miR-656-5p, hsa-miR-30b-3p, hsa-miR-6768-3p, hsa-miR-497-5p, hsa-miR-335-3p, hsa-miR-3155b, hsa-miR-548ag,
hsa-miR-1178-3p, hsa-miR-1233-5p, hsa-miR-135a-5p, hsa-miR-744-5p, hsa-miR-1238-5p, hsa-miR-630, hsa-miR-412-3p, hsa-miR-3610, hsa-miR-6124, hsa-miR-4801, hsa-miR-7157-5p, hsa-miR-571, hsa-miR-548d-3p, hsa-miR-584-5p, hsa-miR-6859-5p, hsa-miR-3133, hsa-miR-3682-5p, hsa-miR-6803-3p, hsa-miR-3926, hsa-miR-574-3p, hsa-miR-32-5p, hsa-miR-6758-5p, hsa-miR-4477a, hsa-miR-4762-5p, hsa-miR-1294,
hsa-miR-4650-3p, hsa-miR-648, hsa-miR-4641, hsa-miR-548ar-5p, hsa-miR-1276, hsa-miR-4720-3p, hsa-miR-3921, hsa-miR-520a-3p, hsa-miR-6505-5p, hsa-miR-5683, hsa-miR-627-5p, hsa-miR-214-5p, hsa-miR-200c-5p, hsa-miR-4282, hsa-miR-626, hsa-miR-6791-3p, hsa-miR-5696, hsa-miR-548h-5p, hsa-miR-4257, hsa-miR-4668-5p, hsa-miR-30d-5p, hsa-miR-4772-3p, hsa-miR-6071, hsa-miR-1343-5p, hsa-miR-761,
hsa-let-7f-2-3p, hsa-miR-519d-3p, hsa-miR-6513-5p, hsa-miR-6788-5p, hsa-miR-4299, hsa-miR-1538, hsa-miR-631, hsa-miR-1909-3p, hsa-miR-4726-5p, hsa-miR-130a-3p, hsa-miR-548j-5p, hsa-miR-4517, hsa-miR-4418, hsa-miR-3143, hsa-miR-548w, hsa-miR-517-5p, hsa-miR-5787, hsa-miR-149-3p, hsa-miR-939-3p, hsa-miR-6511b-3p, hsa-miR-3685, hsa-miR-5589-5p, hsa-miR-4322, hsa-miR-409-3p, hsa-miR-4789-3p,
hsa-miR-6765-5p, hsa-miR-6510-5p, hsa-miR-4784, hsa-miR-664b-3p, hsa-miR-7150, hsa-miR-3927-5p, hsa-miR-760, hsa-miR-6893-5p, hsa-miR-5572, hsa-miR-891a-3p, hsa-miR-215-5p, hsa-miR-548x-5p, hsa-miR-1262, hsa-miR-557, hsa-miR-138-1-3p, hsa-miR-3913-5p, hsa-miR-4755-3p, hsa-miR-195-5p, hsa-miR-30b-5p, hsa-miR-4696, hsa-miR-33a-5p, hsa-miR-6883-5p, hsa-miR-2115-5p, hsa-miR-6769a-5p, hsa-miR-4713-5p,
hsa-miR-1-3p, hsa-miR-573, hsa-miR-3183, hsa-miR-548an, hsa-miR-532-3p, hsa-miR-6865-5p, hsa-miR-6762-5p, hsa-miR-98-5p, hsa-miR-4433b-5p, hsa-miR-27b-5p, hsa-miR-525-5p, hsa-miR-4255, hsa-miR-29b-3p, hsa-miR-139-5p, hsa-miR-4701-5p, hsa-miR-6816-3p, hsa-miR-200a-5p, hsa-miR-99a-5p, hsa-miR-1248, hsa-miR-182-5p, hsa-miR-6733-3p, hsa-miR-218-5p, hsa-miR-1225-3p, hsa-miR-1251-5p, hsa-miR-6881-5p,
hsa-miR-541-3p, hsa-miR-450a-2-3p, hsa-miR-2054, hsa-miR-196b-5p, hsa-miR-6775-5p, hsa-miR-4747-3p, hsa-miR-548aw, hsa-miR-6508-3p, hsa-miR-4659b-3p, hsa-miR-4500, hsa-miR-135b-5p, hsa-miR-1286, hsa-miR-143-5p, hsa-miR-451b, hsa-miR-4504, hsa-miR-1237-3p, hsa-miR-186-5p, hsa-miR-4745-3p, hsa-miR-583, hsa-miR-223-5p, hsa-miR-4447, hsa-miR-325, hsa-miR-6832-3p, hsa-miR-3678-3p, hsa-miR-520e-3p,
hsa-miR-16-2-3p, hsa-miR-593-3p, hsa-miR-612, hsa-miR-3929, hsa-miR-425-3p, hsa-miR-6889-5p, hsa-miR-6860, hsa-miR-1207-5p, hsa-miR-511-3p, hsa-miR-4706, hsa-miR-491-5p, hsa-miR-365b-3p, hsa-miR-34a-3p, hsa-miR-524-3p, hsa-miR-1227-3p, hsa-miR-200b-5p, hsa-miR-6885-5p, hsa-miR-3975, hsa-miR-302d-3p, hsa-miR-4530, hsa-miR-2278, hsa-miR-376c-3p, hsa-miR-542-3p, hsa-miR-766-3p, hsa-miR-505-5p,
hsa-miR-298, hsa-miR-4799-5p, hsa-miR-3161, hsa-miR-939-5p, hsa-miR-4748, hsa-miR-6891-5p, hsa-miR-4739, hsa-miR-19a-3p, hsa-miR-5704, hsa-miR-493-3p, hsa-miR-2110, hsa-miR-23a-3p, hsa-miR-1255b-5p, hsa-miR-149-5p, hsa-miR-1200, hsa-miR-4483, hsa-miR-4300, hsa-miR-6835-5p, hsa-miR-6773-3p, hsa-miR-4266, hsa-miR-374c-5p, hsa-miR-204-5p, hsa-miR-4730, hsa-miR-4287, hsa-miR-519a-5p,
hsa-miR-3935, hsa-miR-3944-5p, hsa-miR-369-3p, hsa-miR-1224-5p, hsa-miR-548g-5p, hsa-miR-5192, hsa-miR-4258, hsa-miR-4678, hsa-miR-302c-3p, hsa-miR-6130, hsa-miR-4703-3p, hsa-miR-205-5p, hsa-miR-548k, hsa-miR-558, hsa-miR-323b-5p, hsa-miR-2113, hsa-miR-378a-5p, hsa-miR-3127-5p, hsa-miR-6866-3p, hsa-miR-5004-3p, hsa-miR-885-5p, hsa-miR-146a-3p, hsa-miR-6873-5p, hsa-miR-541-5p, hsa-miR-92b-3p,
hsa-miR-6868-5p, hsa-miR-585-3p, hsa-miR-4731-5p, hsa-miR-103a-3p, hsa-miR-3128, hsa-miR-3666, hsa-miR-7114-3p, hsa-miR-590-5p, hsa-miR-1236-3p, hsa-miR-875-3p, hsa-miR-548ba, hsa-miR-7854-3p, hsa-miR-122-5p, hsa-miR-26a-5p, hsa-miR-548as-3p, hsa-miR-3686, hsa-miR-1268b, hsa-miR-6511b-5p, hsa-miR-3159, hsa-miR-488-3p, hsa-miR-1183, hsa-miR-1304-5p, hsa-miR-4319, hsa-miR-548m, hsa-miR-122b-3p,
hsa-miR-10b-3p, hsa-miR-3187-3p, hsa-miR-302f, hsa-miR-3619-5p, hsa-miR-548ae-5p, hsa-let-7f-1-3p, hsa-miR-6870-5p, hsa-miR-18a-5p, hsa-miR-363-5p, hsa-miR-5003-5p, hsa-miR-3692-5p, hsa-miR-6512-3p, hsa-miR-181b-3p, hsa-miR-3167, hsa-miR-524-5p, hsa-miR-216a-3p, hsa-miR-4655-5p, hsa-miR-5581-5p, hsa-miR-592, hsa-miR-301a-5p, hsa-miR-3120-3p, hsa-miR-3616-5p, hsa-miR-646, hsa-miR-6722-3p, hsa-miR-181a-5p,
hsa-miR-15b-3p, hsa-miR-4268, hsa-miR-4498, hsa-miR-6089, hsa-miR-6760-3p, hsa-miR-544b, hsa-miR-606, hsa-miR-16-1-3p, hsa-miR-5007-5p, hsa-miR-130b-5p, hsa-miR-5700, hsa-miR-6819-3p, hsa-miR-484, hsa-miR-365a-3p, hsa-miR-335-5p, hsa-miR-4740-5p, hsa-miR-3123, hsa-miR-6882-3p, hsa-miR-4511, hsa-miR-4480, hsa-miR-18a-3p, hsa-miR-125b-5p, hsa-miR-4455, hsa-miR-6743-5p, hsa-miR-548ab,
hsa-miR-219a-5p, hsa-miR-127-5p, hsa-miR-4328, hsa-miR-1307-3p, hsa-miR-520d-3p, hsa-miR-324-5p, hsa-let-7i-5p, hsa-miR-198, hsa-miR-133b, hsa-miR-548bb-5p, hsa-miR-4297, hsa-miR-5681a, hsa-miR-32-3p, hsa-miR-6836-5p, hsa-miR-328-5p, hsa-miR-4768-5p, hsa-miR-6754-5p, hsa-miR-6827-3p, hsa-miR-6845-5p, hsa-let-7c-5p, hsa-miR-448, hsa-miR-4280, hsa-miR-635, hsa-miR-6811-5p, hsa-miR-548d-5p,
hsa-miR-1185-5p, hsa-miR-1297, hsa-miR-4260, hsa-miR-519c-5p, hsa-miR-1180-5p, hsa-miR-6738-5p, hsa-miR-6515-3p, hsa-miR-6858-5p, hsa-miR-8060, hsa-miR-320b, hsa-miR-100-3p, hsa-miR-486-5p, hsa-miR-6804-5p, hsa-miR-323a-3p, hsa-miR-577, hsa-miR-2355-5p, hsa-miR-3914, hsa-miR-371b-5p, hsa-miR-4296, hsa-let-7d-5p, hsa-miR-561-5p, hsa-miR-4727-5p, hsa-miR-3149, hsa-miR-548ap-3p, hsa-miR-504-3p,
hsa-miR-4689, hsa-miR-3605-5p, hsa-miR-8071, hsa-miR-4512, hsa-miR-1323, hsa-miR-765, hsa-miR-4537, hsa-miR-5001-5p, hsa-miR-4524a-3p, hsa-miR-3153, hsa-miR-548au-5p, hsa-miR-4756-5p, hsa-miR-411-3p, hsa-miR-328-3p, hsa-miR-3606-3p, hsa-miR-582-3p, hsa-miR-188-3p, hsa-miR-1252-3p, hsa-miR-6730-3p, hsa-miR-2276-5p, hsa-miR-4423-3p, hsa-miR-449b-3p, hsa-miR-642a-5p, hsa-miR-1185-1-3p, hsa-miR-18b-3p,
hsa-miR-3074-3p, hsa-miR-6740-3p, hsa-miR-16-5p, hsa-miR-92a-3p, hsa-miR-6888-5p, hsa-miR-492, hsa-miR-93-5p, hsa-miR-188-5p, hsa-miR-452-3p, hsa-miR-4456, hsa-miR-3646, hsa-miR-29b-1-5p, hsa-miR-1226-3p, hsa-miR-3184-5p, hsa-miR-1229-3p, hsa-miR-301b-3p, hsa-miR-1285-5p, hsa-miR-580-3p, hsa-miR-1910-3p, hsa-miR-29c-3p, hsa-miR-5006-3p, hsa-miR-590-3p, hsa-miR-1271-5p, hsa-miR-4675, hsa-miR-6845-3p,
hsa-miR-579-3p, hsa-miR-873-5p, hsa-let-7b-5p, hsa-miR-6836-3p, hsa-miR-8082, hsa-miR-4492, hsa-miR-4655-3p, hsa-miR-1208, hsa-miR-1283, hsa-miR-5088-5p, hsa-miR-340-5p, hsa-miR-6512-5p, hsa-miR-153-3p, hsa-miR-5090, hsa-miR-185-3p, hsa-miR-548u, hsa-miR-92a-2-5p, hsa-miR-544a, hsa-miR-3665, hsa-miR-449b-5p, hsa-miR-940, hsa-miR-7111-5p, hsa-miR-7845-5p, hsa-miR-4725-5p, hsa-miR-5581-3p,
hsa-miR-5194, hsa-miR-520a-5p, hsa-miR-4529-5p, hsa-miR-329-3p, hsa-miR-4289, hsa-miR-377-3p, hsa-miR-3140-3p, hsa-miR-4484, hsa-miR-7978, hsa-miR-452-5p, hsa-miR-887-5p, hsa-miR-4635, hsa-miR-3662, hsa-miR-625-3p, hsa-miR-4666a-3p, hsa-miR-432-3p, hsa-miR-6810-5p, hsa-miR-4687-5p, hsa-miR-1910-5p, hsa-miR-526a-5p, hsa-miR-5003-3p, hsa-miR-30c-5p, hsa-miR-125a-3p, hsa-miR-525-3p, hsa-miR-4728-5p,
hsa-miR-6727-5p, hsa-miR-513c-3p, hsa-miR-4725-3p, hsa-miR-371b-3p, hsa-miR-942-5p, hsa-miR-6885-3p, hsa-miR-6763-5p, hsa-miR-1295a, hsa-miR-371a-5p, hsa-miR-382-3p, hsa-miR-4690-5p, hsa-miR-330-3p, hsa-miR-6515-5p, hsa-miR-424-5p, hsa-miR-6887-3p, hsa-miR-154-5p, hsa-miR-605-3p, hsa-miR-539-5p, hsa-miR-3148, hsa-miR-548bb-3p, hsa-miR-513a-3p, hsa-miR-5010-3p, hsa-miR-20a-3p, hsa-miR-4264, hsa-miR-7111-3p,
hsa-miR-548p, hsa-miR-6129, hsa-miR-6755-5p, hsa-miR-610, hsa-miR-3658, hsa-miR-548j-3p, hsa-miR-6894-5p, hsa-miR-4677-3p, hsa-let-7g-5p, hsa-miR-3689b-3p, hsa-miR-6721-5p, hsa-miR-370-3p, hsa-miR-150-3p, hsa-miR-5692a, hsa-miR-548y, hsa-miR-4649-3p, hsa-miR-3925-5p, hsa-miR-499a-3p, hsa-miR-190a-3p, hsa-miR-5011-5p, hsa-miR-6127, hsa-miR-98-3p, hsa-miR-597-5p, hsa-miR-379-3p, hsa-miR-588,
hsa-miR-5189-3p, hsa-miR-4465, hsa-miR-222-3p, hsa-miR-2467-3p, hsa-miR-3169, hsa-miR-6744-3p, hsa-miR-302e, hsa-miR-4474-3p, hsa-miR-6792-3p, hsa-miR-4688, hsa-miR-31-3p, hsa-miR-155-3p, hsa-miR-6084, hsa-miR-7113-3p, hsa-miR-381-3p, hsa-miR-7855-5p, hsa-miR-548x-3p, hsa-miR-8063, hsa-miR-331-5p, hsa-miR-19b-3p, hsa-miR-93-3p, hsa-miR-194-3p, hsa-miR-7109-5p, hsa-miR-619-3p, hsa-miR-8089,
hsa-miR-4709-3p, hsa-miR-4695-5p, hsa-miR-634, hsa-miR-6878-5p, hsa-miR-488-5p, hsa-miR-4665-5p, hsa-miR-555, hsa-miR-548aa, hsa-miR-5692b, hsa-miR-128-2-5p, hsa-miR-670-3p, hsa-miR-3681-3p, hsa-miR-629-5p, hsa-miR-506-3p, hsa-miR-6841-5p, hsa-miR-206, hsa-miR-4311, hsa-miR-575, hsa-miR-4253, hsa-miR-1260b, hsa-miR-379-5p, hsa-miR-29a-3p, hsa-miR-219a-1-3p, hsa-miR-6877-3p, hsa-miR-6831-5p,
hsa-miR-4525, hsa-miR-6754-3p, hsa-miR-6731-3p, hsa-miR-141-5p, hsa-miR-518e-5p, hsa-miR-5590-3p, hsa-miR-4434, hsa-miR-513b-3p, hsa-miR-4676-5p, hsa-miR-34b-3p, hsa-miR-6794-3p, hsa-miR-296-3p, hsa-miR-5701, hsa-miR-3622b-5p, hsa-miR-125b-2-3p, hsa-miR-3650, hsa-miR-5580-3p, hsa-miR-3652, hsa-miR-191-3p, hsa-miR-182-3p, hsa-miR-3936, hsa-miR-552-5p, hsa-miR-6720-5p, hsa-miR-3689c, hsa-miR-3116,
hsa-miR-6085, hsa-miR-6830-5p, hsa-miR-3622a-3p, hsa-miR-4427, hsa-miR-3909, hsa-miR-3173-3p, hsa-miR-6792-5p, hsa-miR-548q, hsa-miR-1277-5p, hsa-miR-4694-3p, hsa-miR-548ay-5p, hsa-miR-107, hsa-miR-4732-5p, hsa-miR-658, hsa-miR-1245a, hsa-miR-503-5p, hsa-miR-3188, hsa-miR-138-5p, hsa-miR-5680, hsa-miR-4765, hsa-miR-1468-3p, hsa-miR-6769b-3p, hsa-miR-6088, hsa-miR-548at-5p, hsa-miR-425-5p,
hsa-miR-548aj-5p, hsa-miR-2392, hsa-miR-6813-5p, hsa-miR-4425, hsa-miR-200c-3p, hsa-miR-518f-5p, hsa-miR-4516, hsa-miR-885-3p, hsa-miR-5703, hsa-miR-4652-5p, hsa-miR-383-3p, hsa-miR-1273h-5p, hsa-miR-4672, hsa-miR-1261, hsa-miR-6766-5p, hsa-miR-466, hsa-miR-3125, hsa-miR-944, hsa-miR-625-5p, hsa-miR-3671, hsa-miR-520g-5p, hsa-miR-4660, hsa-miR-378a-3p, hsa-miR-449c-5p, hsa-miR-548o-5p,
hsa-miR-548ay-3p, hsa-miR-7-2-3p, hsa-miR-933, hsa-miR-2467-5p, hsa-miR-1257, hsa-miR-199b-5p, hsa-miR-515-5p, hsa-miR-6800-3p, hsa-miR-4428, hsa-miR-615-3p, hsa-miR-1244, hsa-miR-548a-5p, hsa-miR-3529-5p, hsa-miR-876-5p, hsa-miR-7159-5p, hsa-miR-551b-5p, hsa-miR-5009-3p, hsa-miR-212-3p, hsa-miR-4438, hsa-miR-5006-5p, hsa-miR-4252, hsa-miR-454-5p, hsa-miR-4692, hsa-miR-574-5p, hsa-miR-936,
hsa-miR-143-3p, hsa-miR-193a-5p, hsa-miR-4470, hsa-miR-128-1-5p, hsa-miR-4506, hsa-miR-6726-5p, hsa-miR-30a-3p, hsa-miR-6072, hsa-miR-96-3p, hsa-miR-6742-3p, hsa-miR-4790-5p, hsa-miR-6777-3p, hsa-miR-337-3p, hsa-miR-7515, hsa-miR-4326, hsa-miR-6786-3p, hsa-miR-548ad-5p, hsa-miR-6736-5p, hsa-miR-4799-3p, hsa-miR-6857-5p, hsa-miR-4720-5p, hsa-miR-302a-3p, hsa-miR-3135b, hsa-miR-324-3p, hsa-miR-4698,
hsa-miR-495-3p, hsa-miR-548t-3p, hsa-miR-141-3p, hsa-miR-659-5p, hsa-miR-6817-3p, hsa-miR-4687-3p, hsa-miR-299-3p, hsa-miR-3661, hsa-miR-3199, hsa-miR-548b-5p, hsa-miR-5010-5p, hsa-miR-101-3p, hsa-miR-122b-5p, hsa-miR-668-3p, hsa-miR-522-5p, hsa-let-7a-3p, hsa-miR-4284, hsa-miR-520c-3p, hsa-miR-34c-3p, hsa-miR-5190, hsa-miR-506-5p, hsa-miR-6873-3p, hsa-miR-6826-3p, hsa-miR-4639-3p, hsa-miR-654-3p,
hsa-miR-6764-3p, hsa-miR-154-3p, hsa-miR-545-5p, hsa-miR-8079, hsa-miR-4469, hsa-miR-6807-3p, hsa-miR-4435, hsa-miR-548c-3p, hsa-miR-4683, hsa-miR-6853-5p, hsa-miR-4486, hsa-miR-6770-5p, hsa-miR-6892-3p, hsa-miR-6516-3p, hsa-miR-4646-5p, hsa-miR-6847-5p, hsa-miR-6833-3p, hsa-miR-377-5p, hsa-miR-1268a

microRNA set: Adherens junction
